GO term: positive regulation of intrinsic apoptotic signaling pathway
Species: Macaca mulatta
Database: Gene Ontology annotations
Description: Any process that activates or increases the frequency, rate or extent of intrinsic apoptotic signaling pathway.
Identifier: GO:2001244
Synonyms: positive regulation of intrinsic apoptotic pathway; positive regulation of intrinsic apoptotic signalling pathway; positive regulation of mitochondrial-mediated apoptotic pathway
Parent terms: is a positive regulation of intracellular signal transduction; is a positive regulation of apoptotic signaling pathway; is a regulation of intrinsic apoptotic signaling pathway
Regulates: positively regulates intrinsic apoptotic signaling pathway
Child terms with annotated genes: positive regulation of oxidative stress-induced intrinsic apoptotic signaling pathway (5); positive regulation of intrinsic apoptotic signaling pathway in response to DNA damage (3); positive regulation of endoplasmic reticulum stress-induced intrinsic apoptotic signaling pathway (6); positive regulation of intrinsic apoptotic signaling pathway by p53 class mediator (4)
Aspect: biological process
Evidence codes: IBA biological aspect of ancestor; IEA electronic annotation; ISS sequence or structural similarity

Genes annotated directly (5):
- BID (BH3 interacting domain death agonist): involved in, IBA; IEA
- STYXL1 (serine/threonine/tyrosine interacting like 1): involved in, IEA; IBA
- NKX3-1 (NK3 homeobox 1): involved in, IEA; ISS
- BAX (BCL2 associated X, apoptosis regulator): involved in, ISS
- TP53 (tumor protein p53): involved in, IEA; ISS

Genes annotated directly: involved in, IEA (12):
- BCAP31 (B cell receptor associated protein 31)
- BCLAF1 (BCL2 associated transcription factor 1)
- BECN1 (beclin 1)
- BOK (BCL2 family apoptosis regulator BOK)
- DDIT3 (DNA damage inducible transcript 3)
- FIS1 (fission, mitochondrial 1)
- GSDME (gasdermin E)
- LCK (LCK proto-oncogene, Src family tyrosine kinase)
- NHERF1 (NHERF family PDZ scaffold protein 1)
- S100A8 (S100 calcium binding protein A8)
- S100A9 (S100 calcium binding protein A9)
- SIAH1 (siah E3 ubiquitin protein ligase 1)

Further genes annotated to more specific terms (15):
- FBXW7 (F-box and WD repeat domain containing 7)
- MCL1 (MCL1 apoptosis regulator, BCL2 family member)
- MSX1 (msh homeobox 1)
- MYC (MYC proto-oncogene, bHLH transcription factor)
- NACC2 (NACC family member 2)
- NCK1 (NCK adaptor protein 1)
- NCK2 (NCK adaptor protein 2)
- RNF183 (ring finger protein 183)
- RPL26 (ribosomal protein L26)
- RPS3 (ribosomal protein S3)
- SFPQ (splicing factor proline and glutamine rich)
- SIRT1 (sirtuin 1)
- SOD1 (superoxide dismutase 1)
- TP53BP1 (tumor protein p53 binding protein 1)
- VNN1 (vanin 1)
